Gene list: PMC8047116-Table 5.XLSX-ROR2 HIGH-Correlated Gene ROR2
Species: Homo sapiens
Database: Enrichr library Rummagene kinases
Study: PMC8047116
Set type: gene sets mined from supplementary tables of open-access papers
Resource: https://rummagene.com/

Genes (1503):
A2M, A4GALT, AARD, ABCA1, ABCA6, ABCA8, ABCA9, ABCB5, ABCC9, ABI3BP, ACSS3, ACTA2, ACTG2, ACTN1, ACTN2, ACVRL1, ADAM19, ADAM23, ADAM33, ADAMTS1, ADAMTS10, ADAMTS3, ADAMTS8, ADAMTSL1, ADAMTSL3,
ADAMTSL4, ADARB1, ADCY2, ADCY5, ADCY9, ADCYAP1, ADCYAP1R1, ADD2, ADGRA2, ADGRB1, ADGRB2, ADGRB3, ADGRD1, ADGRL2, ADH1A, ADH1B, ADH1C, ADHFE1, ADPRH, ADRB2, ADRB3, AEBP1, AFAP1, AFF3, AGPAT4,
AGTR1, AHNAK2, AKAP12, AKAP6, AKT3, ALDH1A2, ALDH1A3, ALPK3, AMOTL1, AMPH, ANGPT1, ANGPTL1, ANGPTL2, ANGPTL7, ANK2, ANKRD35, ANKRD53, ANKRD6, ANKRD65, ANKS1B, ANTXR1, ANXA6, AOC3, AOX1, AP1S2,
AP3B2, APBB1, APOD, AR, ARHGAP10, ARHGAP20, ARHGAP22, ARHGAP23, ARHGAP24, ARHGAP31, ARHGEF15, ARHGEF17, ARHGEF25, ARHGEF26, ARHGEF33, ARHGEF6, ARID5A, ARL4D, ARMC9, ARMCX1, ARMCX2, ARMCX5-GPRASP2, ARMH4, ARSB, ARSI,
ASB2, ASB5, ASPA, ASPN, ASTN1, ASXL3, ATOH8, ATP10A, ATP1A2, ATP1B2, ATP2B4, ATP6V1G2, ATP8A2, ATP8B2, ATXN1, AVPR1A, AVPR2, AXL, AZIN2, B4GALNT1, BAALC, BACE1, BACH2, BARX1, BASP1,
BCHE, BCL6B, BEND5, BEND6, BEST1, BEX4, BGN, BHLHE22, BHMT2, BICC1, BMERB1, BMP3, BMPER, BMPR1B, BNC2, BOC, BRSK1, BTBD19, C1QTNF2, C1QTNF3, C1QTNF4, C1QTNF7, C1R, C1RL, C1S,
C7, CACNA1C, CACNA1H, CACNA2D1, CACNA2D3, CACNB2, CADM2, CADM3, CALD1, CALHM2, CALHM5, CAMK1D, CAMK2A, CAND2, CAP2, CARTPT, CASQ1, CASQ2, CAV1, CAVIN1, CAVIN2, CBFA2T3, CBX6, CBX7, CC2D2A,
CCDC102A, CCDC136, CCDC184, CCDC69, CCDC8, CCDC80, CCDC85A, CCDC89, CCIN, CCL19, CCL21, CCM2L, CCN2, CCN3, CCN4, CCN5, CD109, CD200, CD248, CD33, CD34, CD99L2, CDC42EP3, CDH11, CDH19,
CDH2, CDH23, CDK14, CDO1, CDON, CELF2, CEP112, CERCAM, CES1, CES1P1, CFH, CFL2, CGNL1, CH25H, CHL1, CHN1, CHODL, CHRD, CHRDL1, CHRDL2, CHRM2, CHRNA3, CHRNB4, CHST1, CHST10,
CHST11, CHST14, CHST15, CHST3, CHST7, CHST8, CHSY3, CILP, CITED2, CLDN11, CLDN5, CLEC11A, CLEC14A, CLIC4, CLIP3, CLIP4, CLMP, CMA1, CMTM3, CMTM5, CMYA5, CNGA3, CNKSR2, CNN1, CNN3,
CNPY4, CNR1, CNRIP1, CNTN1, CNTN2, CNTN4, CNTNAP1, COL14A1, COL15A1, COL16A1, COL19A1, COL1A2, COL3A1, COL4A2, COL4A4, COL5A1, COL6A1, COL6A2, COL6A3, COL8A1, COL8A2, COLEC12, COMP, COPZ2, CORO2B,
COX7A1, CPE, CPEB1, CPED1, CPQ, CPT1C, CPXM1, CPXM2, CPZ, CRISPLD1, CRISPLD2, CRLF1, CRMP1, CRTAC1, CRTAP, CRTC3, CRYAB, CRYBB1, CSDC2, CSGALNACT2, CSPG4, CSRP1, CSRP2, CTDSP2, CTF1,
CTHRC1, CTIF, CTNNA3, CTSF, CTSG, CTSK, CTSO, CXCL12, CYB5R3, CYBRD1, CYGB, CYP11A1, CYP1B1, CYP2U1, CYP7B1, CYRIA, CYS1, CYSLTR1, CYTH3, CYYR1, DAAM2, DAB2, DACT1, DACT3, DCAF12L1,
DCAF12L2, DCHS1, DCLK1, DCLK2, DCN, DDIT4L, DDR2, DENND5A, DEPP1, DES, DGKI, DHH, DIP2C, DIPK2B, DIRAS1, DIXDC1, DLC1, DLG2, DLG4, DMD, DMGDH, DMPK, DNAJB4, DNAJB5, DNAJC18,
DOK5, DOK6, DPP6, DPT, DPY19L2, DPY19L2P1, DPY19L2P2, DPYSL3, DPYSL4, DPYSL5, DRP2, DSEL, DTNA, DTX1, DTX3, DUSP26, DYNC1I1, DYNLT5, DZIP1, EBF1, EBF2, EBF3, EBF4, ECM2, ECRG4,
EDA2R, EDNRA, EFEMP1, EFEMP2, EFHD1, EFS, EHD2, EHD3, EID1, EID2B, ELK3, ELMO1, ELN, ELOVL4, EMILIN1, EML1, EMP3, ENG, ENOX1, ENTPD1, EPB41L3, EPDR1, EPHA3, EPHA6, EPHA7,
EPM2A, ERC1, ERG, ESR1, EVA1B, EVC, EVC2, EVL, EXTL1, F13A1, F8, FABP4, FAM107A, FAM110B, FAM110D, FAM124A, FAM124B, FAM13C, FAM162B, FAM171B, FAM180A, FAM181B, FAM20A, FAM20C, FAM229B,
FAM43B, FAP, FAT3, FAT4, FAXC, FAXDC2, FBLN1, FBLN2, FBLN5, FBLN7, FBN1, FBXL22, FBXL7, FBXO10, FBXO17, FBXO32, FCGR2A, FCGR2B, FCGR2C, FERMT2, FEZ1, FGD1, FGD5, FGF1, FGF10,
FGF13, FGF14, FGF2, FGF5, FGF7, FGFR1, FGL2, FHL1, FHL3, FHOD3, FIBIN, FIGN, FILIP1, FILIP1L, FKBP7, FLI1, FLNA, FLNC, FLRT2, FLT3LG, FMN2, FMNL3, FMO1, FMO2, FMOD,
FN1, FNBP1, FNDC1, FNDC5, FOXD3, FOXF1, FOXF2, FOXN3, FOXP2, FOXS1, FRMD4A, FRMD6, FRRS1L, FRY, FRZB, FSTL1, FTO, FXYD1, FXYD6, FXYD6P3, FYN, FZD1, FZD4, FZD7, FZD8,
GABARAPL1, GABARAPL3, GADD45B, GALNT13, GALNT15, GALNT16, GALNT17, GAP43, GAPT, GAS1, GAS7, GASK1A, GASK1B, GDF1, GDF10, GDF5, GDF6, GEM, GFPT2, GFRA1, GFRA2, GFRA3, GGT5, GGTA1, GHR,
GIMAP1, GIMAP8, GIT2, GJA1, GJA4, GJA5, GJC1, GLI1, GLI2, GLI3, GLIPR1, GLIPR2, GLIS2, GLP2R, GLRB, GLT8D2, GNAI1, GNAL, GNAO1, GNB4, GNG11, GPBAR1, GPC6, GPER1, GPIHBP1,
GPM6A, GPM6B, GPR135, GPR146, GPR162, GPR17, GPR176, GPR68, GPR88, GPRASP1, GPRASP2, GPX3, GPX7, GPX8, GREB1, GREM1, GREM2, GRID1, GRIK2, GRIK3, GRIK5, GRIN2A, GRPR, GSN, GSPT2,
GSTM1, GSTM5, GUCY1A1, GUCY1B1, GXYLT2, GYPC, HACD4, HAND2, HDGFL3, HDX, HEG1, HEYL, HHIPL1, HIC1, HIGD1B, HIPK4, HLX, HMCN1, HOPX, HOXA4, HOXA5, HOXB4, HRC, HS3ST3A1, HSD11B1,
HSD17B14, HSD17B6, HSPA12B, HSPA2, HSPB2, HSPB6, HSPB7, HSPB8, HTR2A, HTRA1, HTRA3, HVCN1, ID4, IFFO1, IGF1, IGF2, IGFBP4, IGFBP5, IGFBP6, IGFBP7, IGSF11, IHO1, IL17B, IL1R1, ILK,
INA, INKA2, INMT, INSYN1, IQSEC3, IRAG1, IRF2BPL, ISL1, ISL2, ISLR, ISLR2, ISM1, ITGA1, ITGA11, ITGA5, ITGA7, ITGA9, ITGB3, ITGBL1, ITIH3, ITIH5, ITPKB, ITPR1, JAKMIP2, JAM2,
JAM3, JAZF1, JCAD, JHY, JPH2, JPH4, KANK2, KANK3, KATNAL1, KCNA1, KCNA5, KCNA6, KCNB1, KCND1, KCND2, KCNE4, KCNIP1, KCNJ8, KCNK2, KCNK3, KCNMA1, KCNMB1, KCNN3, KCNQ5, KCNS2,
KCNT2, KCTD10, KCTD12, KCTD15, KCTD8, KERA, KIAA0408, KIAA1614, KIAA1755, KIF17, KIF3C, KIF7, KIRREL1, KIRREL3, KL, KLF12, KLF17, KLF8, KLF9, KLHDC8B, KLHL38, KLHL4, KLHL5, LAMA2, LAMA4,
LAMC1, LAMP5, LARP6, LAYN, LBH, LDB2, LDB3, LDLRAD4, LDOC1, LEFTY2, LEPR, LGALS1, LGI1, LGI2, LGI4, LHFPL6, LIMS2, LIX1L, LMCD1, LMO1, LMO3, LMOD1, LOX, LOXL1, LOXL3,
LOXL4, LPAR1, LPAR4, LRCH2, LRFN5, LRP1, LRP12, LRRC10B, LRRC17, LRRC32, LRRC4C, LRRK2, LRRN2, LRRN4CL, LRRTM1, LSAMP, LTBP1, LTBP2, LTBP3, LUM, LURAP1, LYL1, LZTS1, MAB21L1, MAB21L2,
MAF, MAFB, MAGEE1, MAGEE2, MAGEH1, MAGEL2, MAGI2, MAMDC2, MAN1C1, MAP1A, MAP1B, MAP3K12, MAP3K3, MAP6, MAP7D1, MAP7D3, MAPK10, MAPK4, MAPT, MARCHF2, MARVELD1, MCAM, MCC, MDFIC, MDGA1,
MEDAG, MEF2A, MEF2C, MEIS1, MEIS3, MEIS3P1, MEIS3P2, MEOX1, MEOX2, METTL24, MEX3B, MFAP4, MFAP5, MFGE8, MFRP, MGP, MICU3, MID2, MKX, MLLT11, MMP16, MMP2, MMP23B, MMRN1, MMRN2,
MN1, MOB3A, MORN5, MOXD1, MPDZ, MPP2, MPPED2, MRAS, MRC2, MRGPRF, MSC, MSN, MSRB3, MTCL3, MTUS2, MUSK, MXRA7, MXRA8, MYADM, MYCT1, MYH10, MYH11, MYL9, MYLK, MYO5A,
MYOC, MYOCD, MYOZ3, NACAD, NALCN, NAP1L2, NAP1L3, NAP1L5, NATD1, NAV3, NBEA, NCALD, NCAM1, NCAM2, NCKAP5L, NCS1, NDN, NECAB1, NEFH, NEFL, NEFM, NEGR1, NEXMIF, NEXN, NFASC,
NFATC4, NGF, NGFR, NHLRC4, NHSL2, NIBAN1, NID1, NID2, NIPAL4, NKAPL, NKX3-2, NLGN1, NLGN2, NLGN3, NLGN4X, NLGN4Y, NMUR1, NNMT, NOG, NOTCH2, NOVA1, NOX4, NPAS3, NPAS4, NPTX1,
NPTX2, NPTXR, NR2F1, NR2F2, NR3C1, NREP, NRG2, NRIP2, NRK, NRP1, NRP2, NRROS, NRXN1, NRXN2, NRXN3, NSG2, NSMCE3, NTM, NTN1, NTN3, NTNG1, NTNG2, NTRK3, NUAK1, NUDT10,
NUDT11, NUMBL, NXN, NXPE3, NXPH3, ODAD2, OGN, OLFML1, OLFML2B, OLFML3, OMD, OSBPL6, OSTM1, P2RY14, P3H3, P4HA3, PABPC4L, PABPC5, PAK3, PALLD, PALM, PALM2AKAP2, PALMD, PAM, PAPLN,
PARD6G, PARVA, PBX1, PBX3, PCBP3, PCDH10, PCDH19, PCDH9, PCDHA3, PCDHB10, PCDHB11, PCDHB12, PCDHB15, PCDHB3, PCDHB4, PCDHB5, PCDHB7, PCDHB9, PCDHGA11, PCDHGA12, PCDHGA2, PCDHGA3, PCDHGA4, PCDHGA5, PCDHGA6,
PCDHGA7, PCDHGA9, PCDHGB4, PCDHGB5, PCDHGB6, PCDHGB7, PCDHGC3, PCOLCE, PCP4L1, PCSK1, PCYT1B, PDE10A, PDE1A, PDE1B, PDE2A, PDE3A, PDE7B, PDE8B, PDE9A, PDGFC, PDGFRA, PDGFRB, PDGFRL, PDLIM3, PDLIM4,
PDLIM7, PDPN, PDZD2, PDZD4, PDZRN3, PDZRN4, PEA15, PEBP4, PECAM1, PEG3, PENK, PGM5, PGR, PHF21A, PHF21B, PHF24, PHKG1, PHLDA3, PHLDB1, PHLDB2, PHYHD1, PHYHIP, PI16, PIANP, PIP4K2A,
PIP4P2, PIP5K1C, PKD1, PKD2, PKIA, PKIG, PKNOX2, PLA2G4C, PLA2G5, PLAC9, PLCL1, PLCXD3, PLEKHO1, PLEKHO2, PLIN4, PLN, PLP1, PLPP1, PLPP3, PLPP7, PLPPR4, PLSCR4, PLXDC2, PLXNA4, PMP2,
PMP22, PNCK, PNMA8A, PNMA8B, PODN, POMC, POPDC1, POPDC2, POU6F1, PPFIA2, PPM1F, PPM1M, PPP1R12B, PPP1R14A, PPP1R18, PPP1R1A, PPP1R3C, PPP1R3F, PPP2R2B, PRDM5, PRDM6, PRDM8, PRELP, PRG4, PRICKLE1,
PRICKLE2, PRIMA1, PRKAA2, PRKAR2B, PRKCB, PRKD1, PRKG1, PRND, PRNP, PRPH, PRPH2, PRRG3, PRRT1, PRRX1, PRSS23, PRTG, PRUNE2, PRX, PSD, PTCH2, PTCHD1, PTGDS, PTGER3, PTGFR, PTGIR,
PTGIS, PTH1R, PTHLH, PTN, PTPN13, PTPN5, PTPRD, PTPRM, PTPRN, PURG, PYGM, PYGO1, QKI, RAB12, RAB23, RAB31, RAB3IL1, RAB9B, RADIL, RAI14, RAI2, RAMP2, RAMP3, RANBP3L, RARRES2,
RASD2, RASGRP2, RASIP1, RASL12, RASSF2, RASSF8, RBFOX2, RBM24, RBMS1, RBMS3, RBP7, RBPMS, RBPMS2, RCAN2, RCBTB2, RCN3, RECK, REEP2, RELN, REM1, RERG, RFLNB, RFTN1, RFTN2, RGL1,
RGMA, RGMB, RGS22, RGS4, RGS7BP, RGS9, RHBDL3, RHOJ, RHOQ, RIC3, RILPL1, RIMKLB, RND2, RNF122, RNF144A, RNF150, RNF180, RNF212, RNF217, RNLS, ROBO1, RORB, RPRM, RSPO1, RSPO2,
RSPO3, RTL3, RTL5, RTL8A, RTL8B, RTL8C, RTN1, RUNX1T1, RUSC2, RXRG, RYR3, S1PR1, S1PR2, S1PR3, SALL2, SAMD11, SAMD4A, SCARA3, SCARF2, SCG2, SCHIP1, SCN1B, SCN2B, SCN3B, SCN4B,
SCN7A, SCN9A, SCRG1, SCUBE2, SDC2, SDC3, SELENOM, SELP, SEMA3D, SEMA3G, SEMA4C, SEPTIN4, SEPTIN5, SEPTIN6, SERPINE2, SERPINF1, SERPING1, SETBP1, SEZ6L, SFRP1, SFRP2, SFRP4, SGCA, SGCD, SGCE,
SGCG, SGIP1, SGTB, SH2D3C, SH3BGRL, SH3BP5, SH3PXD2A, SH3PXD2B, SH3RF3, SHANK1, SHC4, SHE, SHISA3, SHISA4, SHISA9, SHISAL1, SIGLEC6, SIX2, SKI, SLC12A4, SLC16A7, SLC17A7, SLC18A3, SLC22A17, SLC24A3,
SLC2A4, SLC35F1, SLC39A13, SLC45A1, SLC7A14, SLC8A1, SLC8A2, SLC8A3, SLC9A9, SLIT2, SLIT3, SLITRK2, SLITRK3, SLITRK4, SLITRK5, SMAD9, SMARCD3, SMIM10, SMIM10L1, SMIM10L2A, SMIM10L2B, SMIM3, SMO, SMOC2, SMPD1,
SMTN, SNAP25, SNAP91, SNCA, SNCG, SNED1, SNRPN, SNURF, SNX18, SNX29, SNX29P2, SOBP, SOD3, SORBS1, SORCS1, SORCS2, SOX10, SOX17, SOX5, SPARC, SPARCL1, SPART, SPEG, SPOCK1, SPON1,
SPSB1, SPSB4, SRPX, SRPX2, SSBP2, SSC5D, SSH1, SSPN, SSTR2, ST3GAL3, ST6GAL2, ST6GALNAC5, ST6GALNAC6, ST8SIA1, ST8SIA2, STAT5B, STING1, STMN2, STOM, STON1, STON1-GTF2A1L, STUM, SUFU, SULF1, SULT1C3,
SULT1C4, SUSD5, SV2A, SV2B, SVEP1, SVIL, SYDE1, SYNC, SYNDIG1, SYNE1, SYNM, SYNPO, SYNPO2, SYPL2, SYT11, SYT15, SYT15B, SYT3, TAC1, TACR1, TACR2, TAFA4, TAFA5, TAGLN, TAMALIN,
TBC1D19, TBCEL, TBX18, TBXA2R, TCEAL3, TCEAL5, TCEAL7, TCF21, TCF4, TCF7L1, TCP11L1, TDRP, TEAD1, TECPR2, TECTA, TEK, TENM2, TENM3, TENM4, TGFB1, TGFB1I1, TGFB3, TGFBI, THBD, THBS1,
THBS2, THBS3, THBS4, THPO, THSD1, THSD7A, THSD7B, THY1, TIE1, TIMP2, TIMP3, TIPE3, TLL1, TLN1, TM6SF1, TMCC2, TMEM100, TMEM108, TMEM119, TMEM121, TMEM130, TMEM132C, TMEM200B, TMEM204, TMEM240,
TMEM255A, TMEM273, TMEM35A, TMEM47, TMEM59L, TMEM74, TMEM88, TMEM91, TMOD1, TMTC1, TNC, TNFSF12, TNFSF12-TNFSF13, TNN, TNS1, TNS2, TNXA, TNXB, TOR1AIP1, TPM1, TPM2, TPO, TRAM1L1, TRIL, TRIM6,
TRIM61, TRIM9, TRO, TRPC1, TRPS1, TSC22D3, TSHZ2, TSHZ3, TSPAN11, TSPAN18, TSPAN2, TSPAN4, TSPAN9, TSPYL2, TSPYL5, TTC28, TTC7B, TTLL7, TTYH2, TUB, TUBA1A, TUBB6, TUBG2, TUSC3, TWIST1,
TWIST2, TXLNB, TXNDC15, TYRP1, UBE2E2, UBE2QL1, UCHL1, USHBP1, USP44, USP51, VASN, VCAM1, VCAN, VCL, VEGFB, VEGFC, VGLL3, VIM, VIP, VIPR2, VPS35L, VSTM2L, VSTM4, VXN, WASF3,
WBP1L, WDR86, WIPF1, WNK3, WNT9A, WNT9B, WSCD1, WSCD2, WTIP, WWTR1, XKR4, YPEL4, ZBTB16, ZBTB20, ZBTB4, ZBTB47, ZCCHC12, ZCCHC18, ZCCHC24, ZDHHC15, ZEB1, ZEB2, ZFHX4, ZFP28, ZFP82,
ZFP92, ZFPM2, ZFYVE1, ZIK1, ZKSCAN7, ZNF107, ZNF208, ZNF25, ZNF354C, ZNF362, ZNF365, ZNF382, ZNF385B, ZNF423, ZNF454, ZNF471, ZNF521, ZNF532, ZNF569, ZNF582, ZNF667, ZNF729, ZNF852, ZNF853, ZNF880,
ZNF91, ZNF99, ZSCAN18
